# X-linked Alport syndrome

Organism: Homo sapiens
Source: Rat Genome Database disease ontology annotations
Evidence codes: IAGP association of genotype and phenotype; ISS sequence or structural similarity

An Alport syndrome that has material basis in mutation in the gene encoding the alpha-5 chain of basement membrane collagen type IV (COL4A5).

Genes annotated directly (5):
- MSR1 (macrophage scavenger receptor 1): IAGP from ClinVar PMID:12244320
- FN1 (fibronectin 1): IAGP from ClinVar PMID:25741868
- COL4A4 (collagen type IV alpha 4 chain): IAGP from ClinVar PMID:12028435
- ZC3H12C (zinc finger CCCH-type containing 12C): IAGP from ClinVar PMID:25741868
- COL4A5 (collagen type IV alpha 5 chain): IAGP from ClinVar; IAGP from OMIM; IAGP from ClinVar PMID:10094548; 42 more

Identifier: DOID:0110034
Synonyms: ALPORT SYNDROME 1; ALPORT SYNDROME 1, X-LINKED RECESSIVE; ATS; ATS1; COL4A5-RELATED CONDITION; COL4A5-RELATED DISORDERS
Parent terms: is a X-linked dominant disease; is a Alport syndrome; is a Deafness
